# dicarboxylic aminoaciduria

Organism: Homo sapiens
Source: Rat Genome Database disease ontology annotations
Evidence codes: EXP inferred from experiment; IAGP association of genotype and phenotype; ISS sequence or structural similarity

An amino acid metabolic disorder that is characterized by an excess urinary excretion of aspartate and glutamate acidic amino acids.

Genes annotated directly (1):
- SLC1A1 (solute carrier family 1 member 1): EXP from CTD; IAGP from ClinVar; IAGP from ClinVar PMID:25741868; 2 more | susceptibility, IAGP from OMIM

Identifier: DOID:0060650
Synonyms: DCBXA; Dicarboxylic amino aciduria; Dicarboxylicamino Aciduria; dicarboxylicaminoaciduria; Glutamate and aspartate transport defect; glutamate-aspartate transport defect
Parent terms: is a autosomal recessive disease; is a intellectual disability; is a Renal Aminoacidurias; is a amino acid metabolic disorder
